# TG(22:0/22:5(7Z,10Z,13Z,16Z,19Z)/18:4(6Z,9Z,12Z,15Z))

Organism: Homo sapiens
Source: Harmonizome dataset HMDB Metabolites of Enzymes
Set type: metabolite
Association: protein-metabolite associations by manual literature curation
Measurement: association by literature curation

Genes (34):
APOA1, APOA4, APOA5, APOB, APOC3, APOE, CD36, CEL, CES1, CETP, CPT1A, CPT1B, CPT2, DGAT1, DGAT2, LIPA, LIPC, LIPE, LIPF, LIPG, LPL, MGLL, MOGAT1, MOGAT2, MOGAT3,
MTTP, P4HB, PLB1, PNLIP, PNLIPRP1, PNLIPRP2, PNPLA3, PNPLA4, SLC27A1

Link: http://www.hmdb.ca/metabolites/HMDB46950
